GO term: multi-species biofilm formation
Species: Candida tropicalis MYA-3404
Database: Gene Ontology annotations
Description: A process in which planktonically growing microorganisms of different species grow at a liquid-air interface or on a solid substrate under the flow of a liquid and produce extracellular polymers that facilitate matrix formation, resulting in a change in the organisms' growth rate and gene transcription.
Identifier: GO:0044399
Parent terms: is a biofilm formation; is a biological process involved in symbiotic interaction
Child terms with annotated genes: cell adhesion involved in multi-species biofilm formation (7)
Aspect: biological process
Evidence codes: IEA electronic annotation

Genes annotated directly (1):
- CTRG_00478 (uncharacterized protein): acts upstream of or within, IEA

Further genes annotated to more specific terms (7):
ALS6, CTRG_02229, CUP5, MNT1, MNT2, VMA11, VMA4
